# GO0010212 response to ionizing radiation

Organism: Homo sapiens
Source: miEAA, miRWalk GO mature

microRNAs (84):
- hsa-let-7a-5p
- hsa-let-7b-5p
- hsa-let-7c-5p
- hsa-let-7d-5p
- hsa-let-7f-5p
- hsa-miR-100-5p
- hsa-miR-101-3p
- hsa-miR-101-5p
- hsa-miR-106a-5p
- hsa-miR-107
- hsa-miR-122-5p
- hsa-miR-124-3p
- hsa-miR-1256
- hsa-miR-125b-5p
- hsa-miR-126-3p
- hsa-miR-128-3p
- hsa-miR-1301-3p
- hsa-miR-130b-3p
- hsa-miR-130b-5p
- hsa-miR-138-5p
- hsa-miR-146a-5p
- hsa-miR-148a-3p
- hsa-miR-148b-3p
- hsa-miR-155-5p
- hsa-miR-15a-5p
- hsa-miR-15b-5p
- hsa-miR-16-5p
- hsa-miR-17-3p
- hsa-miR-17-5p
- hsa-miR-181a-5p
- hsa-miR-181b-5p
- hsa-miR-186-5p
- hsa-miR-18a-5p
- hsa-miR-192-5p
- hsa-miR-193b-3p
- hsa-miR-193b-5p
- hsa-miR-19b-3p
- hsa-miR-200a-3p
- hsa-miR-20a-5p
- hsa-miR-21-5p
- hsa-miR-212-3p
- hsa-miR-215-5p
- hsa-miR-221-3p
- hsa-miR-222-3p
- hsa-miR-24-3p
- hsa-miR-26a-5p
- hsa-miR-26b-5p
- hsa-miR-27a-3p
- hsa-miR-27b-3p
- hsa-miR-29a-3p
- hsa-miR-29b-3p
- hsa-miR-29c-3p
- hsa-miR-30b-5p
- hsa-miR-31-5p
- hsa-miR-3144-3p
- hsa-miR-32-5p
- hsa-miR-320a-3p
- hsa-miR-324-3p
- hsa-miR-326
- hsa-miR-328-3p
- hsa-miR-335-5p
- hsa-miR-339-5p
- hsa-miR-340-5p
- hsa-miR-342-3p
- hsa-miR-369-5p
- hsa-miR-374a-5p
- hsa-miR-375-3p
- hsa-miR-421
- hsa-miR-423-3p
- hsa-miR-484
- hsa-miR-505-3p
- hsa-miR-562
- hsa-miR-615-3p
- hsa-miR-671-5p
- hsa-miR-744-5p
- hsa-miR-766-3p
- hsa-miR-769-5p
- hsa-miR-877-3p
- hsa-miR-92a-3p
- hsa-miR-92b-3p
- hsa-miR-93-5p
- hsa-miR-941
- hsa-miR-98-5p
- hsa-miR-99b-3p
